Organism: Homo sapiens
Source: MSigDB 2026.2.Hs, GO biological process

Members (81):
- NLRC5 (NLR family CARD domain containing 5)
- IFNA16 (interferon alpha 16)
- IFNA5 (interferon alpha 5)
- IRF3 (interferon regulatory factor 3)
- SAMHD1 (SAM and HD domain containing deoxynucleoside triphosphate triphosphohydrolase 1)
- STING1 (stimulator of interferon response cGAMP interactor 1)
- SP100 (SP100 nuclear body protein)
- TRAF3 (TNF receptor associated factor 3)
- GIGYF2 (GRB10 interacting GYF protein 2)
- TYK2 (tyrosine kinase 2)
- DCST1 (DC-STAMP domain containing 1)
- AZI2 (5-azacytidine induced 2)
- FADD (Fas associated via death domain)
- PTPN2 (protein tyrosine phosphatase non-receptor type 2)
- IFITM2 (interferon induced transmembrane protein 2)
- SIN3A (SIN3 transcription regulator family member A)
- IFNAR2 (interferon alpha and beta receptor subunit 2)
- RBM47 (RNA binding motif protein 47)
- MUL1 (mitochondrial E3 ubiquitin protein ligase 1)
- CR2 (complement C3d receptor 2)
- TBK1 (TANK binding kinase 1)
- IFITM3 (interferon induced transmembrane protein 3)
- RNF220 (ring finger protein 220)
- ISG15 (ISG15 ubiquitin like modifier)
- TBKBP1 (TBK1 binding protein 1)
- USP18 (ubiquitin specific peptidase 18)
- IFNA2 (interferon alpha 2)
- IFNA21 (interferon alpha 21)
- TRIM56 (tripartite motif containing 56)
- METTL3 (methyltransferase 3, N6-adenosine-methyltransferase complex catalytic subunit)
- IFNAR1 (interferon alpha and beta receptor subunit 1)
- IFNK (interferon kappa)
- STAT1 (signal transducer and activator of transcription 1)
- OAS1 (2'-5'-oligoadenylate synthetase 1)
- JAK1 (Janus kinase 1)
- IFNE (interferon epsilon)
- MIR21 (microRNA 21)
- HDAC4 (histone deacetylase 4)
- TRIM6 (tripartite motif containing 6)
- CDC37 (cell division cycle 37, HSP90 cochaperone)
- IFNB1 (interferon beta 1)
- OAS3 (2'-5'-oligoadenylate synthetase 3)
- PTPN1 (protein tyrosine phosphatase non-receptor type 1)
- IKBKE (inhibitor of nuclear factor kappa B kinase subunit epsilon)
- TTLL12 (tubulin tyrosine ligase like 12)
- MYD88 (MYD88 innate immune signal transduction adaptor)
- IFNA17 (interferon alpha 17)
- TRIM41 (tripartite motif containing 41)
- IFNA7 (interferon alpha 7)
- CNOT7 (CCR4-NOT transcription complex subunit 7)
- MAVS (mitochondrial antiviral signaling protein)
- YTHDF2 (YTH N6-methyladenosine RNA binding protein F2)
- IRAK1 (interleukin 1 receptor associated kinase 1)
- EIF4E2 (eukaryotic translation initiation factor 4E family member 2)
- IFNA4 (interferon alpha 4)
- UBE2K (ubiquitin conjugating enzyme E2 K)
- IFI27 (interferon alpha inducible protein 27)
- TRIM65 (tripartite motif containing 65)
- TANK (TRAF family member associated NFKB activator)
- PTPN11 (protein tyrosine phosphatase non-receptor type 11)
- USP29 (ubiquitin specific peptidase 29)
- STAT2 (signal transducer and activator of transcription 2)
- WNT5A (Wnt family member 5A)
- IFNW1 (interferon omega 1)
- IFNA1 (interferon alpha 1)
- CACTIN (cactin, spliceosome C complex subunit)
- YTHDF3 (YTH N6-methyladenosine RNA binding protein F3)
- OAS2 (2'-5'-oligoadenylate synthetase 2)
- IFNA6 (interferon alpha 6)
- IRF7 (interferon regulatory factor 7)
- IFNA14 (interferon alpha 14)
- IFITM1 (interferon induced transmembrane protein 1)
- PTPN6 (protein tyrosine phosphatase non-receptor type 6)
- MMP12 (matrix metallopeptidase 12)
- OASL (2'-5'-oligoadenylate synthetase like)
- ZBP1 (Z-DNA binding protein 1)
- IFNA8 (interferon alpha 8)
- SMIM30 (small integral membrane protein 30)
- USP27X (ubiquitin specific peptidase 27 X-linked)
- RNF185 (ring finger protein 185)
- IFNA10 (interferon alpha 10)

Gene list: GOBP_TYPE_I_INTERFERON_MEDIATED_SIGNALING_PATHWAY
type I interferon-mediated signaling pathway
Exact source: GO:0060337
